Gene list: GOBP_MAMMARY_GLAND_EPITHELIAL_CELL_PROLIFERATION
Species: Homo sapiens
Database: MSigDB 2026.2.Hs, GO biological process
Description: mammary gland epithelial cell proliferation
Exact source: GO:0033598

Members (10):
- ID2 (inhibitor of DNA binding 2)
- RTN4 (reticulon 4)
- DEAF1 (DEAF1 transcription factor)
- GATA3 (GATA binding protein 3)
- EPHA2 (EPH receptor A2)
- BRCA2 (BRCA2 DNA repair associated)
- GPX1 (glutathione peroxidase 1)
- ROBO1 (roundabout guidance receptor 1)
- ZNF703 (zinc finger protein 703)
- RREB1 (ras responsive element binding protein 1)
